Relations of Saccharomyces cerevisiae PMS1 in curated interaction databases, through Pathway Commons

PMS1 interacts with ATG12 (IntAct) [PMID 14690591]; EXO1 (IntAct) [PMID 23435383]; MLH1 (IntAct/BioGRID) [PMID 8066446, 8858149, 9234704, 9368761, 9545323, 10570173 and 20 more]; MSH2 (IntAct/BioGRID) [PMID 8066446, 15811858, 17720936, 20080788, 24550389, 24811092]; MSH3 (BioGRID) [PMID 24550389, 24811092]; MSH6 (IntAct/BioGRID) [PMID 15811858, 20080788, 24550389, 24811092]; SSA2 (IntAct/BioGRID) [PMID 16429126].
PMS1 is in a complex with MLH1 (IntAct) [PMID 14681455].